Organism: Mus musculus
Source: Mouse Genome Informatics, Mammalian Phenotype annotations of single-gene genotypes

Genes whose perturbation gives this phenotype (3):
- Ccs (copper chaperone for superoxide dismutase): Ccs<tm1Pcw>/Ccs<tm1Pcw> PMID:10694572
- Atp7a (ATPase, copper transporting, alpha polypeptide): Atp7a<Mo-ms>/Y; Atp7a<Mo-blo>/Y PMID:6685755; Atp7a<Mo-blo>/Atp7a<+> PMID:6685755
- Atox1 (antioxidant 1 copper chaperone): Atox1<Gt(IRESBetageo)3Pgr>/Atox1<Gt(IRESBetageo)3Pgr> PMID:11391006

Further genes annotated to more specific terms (12):
- Steap3 (STEAP family member 3)
- Prnp (prion protein)
- Rgsc477
- Sco2 (SCO2 cytochrome c oxidase assembly protein)
- Rgsc627
- Rgsc1740
- Slc31a2 (solute carrier family 31, member 2)
- Slc48a1 (solute carrier family 48 (heme transporter), member 1)
- Slc30a10 (solute carrier family 30, member 10)
- Cp (ceruloplasmin)
- Atp7b (ATPase, copper transporting, beta polypeptide)
- Slc31a1 (solute carrier family 31, member 1)

Phenotype: abnormal copper homeostasis
anomaly in the processes involved in the maintenance of an internal equilibrium of copper that is a cofactor in a number of proteins including amine oxidases and chaperone proteins
Identifier: MP:0003951
Parent terms: is a abnormal ion homeostasis; is a abnormal mineral homeostasis
Child terms with annotated genes: abnormal copper level (14)
